# GO0001937 negative regulation of endothelial cell proliferation

Organism: Rattus norvegicus
Source: miEAA, miRWalk GO mature

microRNAs (3):
rno-miR-29a-3p, rno-miR-29b-3p, rno-miR-29c-3p
